midbrain neural rod
Danio rerio, ZFIN single-gene phenotypes, by affected structure or process

Portion of  neural rod  that gives rise to the midbrain neural tube.

Identifier: ZFA:0007032
Parent terms: is a anatomical entity; is a portion of tissue; part of anterior neural rod
Aspect: zebrafish anatomy

Genes whose perturbation gives this phenotype (2):
- fgf8a (fibroblast growth factor 8a): (increased thickness) fgf8a<ti282a/ti282a> ZDB-PUB-970210-15; (prominent) fgf8a<ti282a/ti282a> ZDB-PUB-970210-15; (morphology) fgf8a<ti282a/ti282a> ZDB-PUB-081031-1
- rcor1 (REST corepressor 1): (mislocalised) rcor1<sbu54/sbu54> ZDB-PUB-190714-6
